Rhytidoponera metallica: curated Gene Ontology annotations
Source: UniProt-GOA
Evidence codes: ISS sequence or structural similarity

extracellular region (cellular component, GO:0005576)
- A0A8U0LTT7 (OMEGA-ectatommitoxin(02)-Rm1a): located in, ISS
- A0A8U0LU66 (OMEGA-ectatommitoxin(02)-Rm1d): located in, ISS
- A0A8U0LTT9 (OMEGA-ectatommitoxin(02)-Rm1e): located in, ISS
- A0A8U0LTM5 (OMEGA-ectatommitoxin(02)-Rm1c): located in, ISS
- A0A8U0LTN3 (OMEGA-ectatommitoxin(02)-Rm1b): located in, ISS
